Dsp1 (Dorsal switch protein 1)
Drosophila melanogaster, GTRD 18.06

Method: at least one ChIP-seq meta-cluster of the factor in the promoter, -1000 to +100 bp from the transcription start site

Bound genes (602):
su(sable) lncRNA:CR43431 cas asRNA:CR46048 CG17600 Ip6k unc-4 shot Tango5 gsb lncRNA:CR43651 mid Abd-B oc Vsx2 D2hgdh CG13380 PyK snoRNA:Me18S-G1952 inv Rtel1 mam Nup205 asRNA:CR46104 lncRNA:CR44919
lncRNA:CR44713 Shrm noc zpg hb IntS6 mt:tRNA:Tyr-GTA ps lncRNA:CR43399 asRNA:CR46093 CG32767 Pdp1 FBgn0028993 dap CG9815 knrl Akt CG15717 CG34417 CG44001 Optix Trl CG33111 mir-4962 CG4970
lncRNA:CR45267 dbo ey PolE1 trh CadN rtv CG12863 mgl CG10098 CG13287 lncRNA:CR44715 sens-2 mRpL3 CG12643 Sox102F Xrp1 grn Ttd14 CG2924 lncRNA:CR42549 gish lncRNA:CR43498 shn Sara
Gfat2 fd59A Tlk pkaap C15 CG3097 Sox21a FBgn0259700 abd-A E5 NetB dac CG9114 lncRNA:CR44499 CG9331 SpdS run Rac2 CG1628 pes Graf CG34386 Mvl stg CG42637
ss Tob puc tRNA:Ala-TGC-1-1 cic ovo rib CASK lncRNA:CR43963 gkt lola Hsc70-4 CG12974 kirre Cpr Orct2 Spase22-23 asRNA:CR45620 BCL7-like CG4174 Wsck Nup153 fz4 Hsp110 up
lncRNA:CR44222 exex Egfr Pfrx Sema2a Lpin RpL18A fzr btd CG3036 rdgA lncRNA:CR44764 esn CG45092 opa asRNA:CR44429 chk lncRNA:CR44593 Ptx1 CG15247 Ufd1 mRpL17 scramb1 lab asRNA:CR44169
bbx CG9784 lbl E(spl)m8-HLH asRNA:bsAS CG44774 CG4991 CG6867 lncRNA:CR43650 Asx CG44000 Hel25E CG9205 egr lig CG33995 brat Amun mys disco SkpA Nup98-96 wake elB peb
Itgbn mt:tRNA:His-GTG CG8004 lbe ph-d lncRNA:CR44206 Notum CG16700 Cph wcy Ntan1 sgg be P5CDh1 lncRNA:CR45530 lncRNA:CR45552 PI31 lin-52 otp Polr2I pnr mir-9377 His3.3B lncRNA:CR44760 eIF4E1
CG17544 mura CG11655 ph-p vvl Hsp70Ba RanBPM CG30159 CG12112 Chrac-16 spg CG30394 Kr sbb Nek2 CG2691 svp CG5986 Rab5 Su(z)2 Drat Got2 Hnf4 mab-21 ReepA
sob RpL7A Pdk1 tacc CG2889 Rpn8 Not1 snoRNA:Me18S-A1061 wapl CG2909 lawc vg CG8635 Pez CG7326 CG42238 robo1 Clamp Cdk4 Cul5 pdm3 SMSr CG34133 SMC1 rudhira
Arf1 lncRNA:iab8 Git CG16779 hid CG32772 Ten-a lncRNA:CR43459 Patronin CrebB lolal Nost NANS Drgx sesB lncRNA:CR44411 toy nsl1 pzg Pp1-87B CG16717 Sox21b ftz-f1 Msp300 LRR
FBgn0035707 Pop1 dlg1 Zip99C snoRNA:Me18S-G1358a Ubqn ric8a eya lncRNA:CR45363 Alh croc Act5C al Dr Nnf1a Paics path nocte lms snoRNA:Me28S-C3227b disco-r NK7.1 nub AGO1 COX7AL2
lncRNA:CR43870 Nprl3 unc-5 Elp2 pigs mt:ND5 upd1 CHES-1-like Ubi-p5E asRNA:CR43898 fne Sema1b Cka lncRNA:CR44868 stumps Lim1 asRNA:CR44982 14-3-3zeta HGTX CG6424 melt CG1578 bark aru tRNA:Gln-CTG-2-5
CG5953 mira erm fs(1)h CG10321 msi lncRNA:CR43929 cnc tutl wap gce Apc CG6891 trbl Xe7 Glyp Atg8a Or88a tai stwl Hex-A Slik upd2 lncRNA:CR45939 lncRNA:CR42794
chinmo Scr lncRNA:CR43126 Ppa byn hth CG31729 insb grh Hsp68 flap shd CG11362 B-H2 Bicra Jhbp3 wg Axud1 asRNA:CR44340 dnc lncRNA:CR44032 Rph CG44836 stai eIF3b
bab2 noi atl CG9921 CG1907 CG15599 lncRNA:CR44733 Gbeta13F eve sm Hipk SoxN fz2 bnl ft eRF1 htl Mob2 lncRNA:CR44773 snRNA:U2:34ABc CG32813 rdx lncRNA:CR44334 lncRNA:CR45915 nej
asRNA:CR42547 ckn lncRNA:CR44092 CheB93b mir-14 BTBD9 snRNA:U5:34A PKD CG5004 en CG11145 ems TAF1C-like Blimp-1 bru3 tup Diap1 srp asRNA:CR45804 dve ADD1 eIF4A Der-1 ctrip Atxn7
lncRNA:CR44652 FBgn0263039 Gyc76C FBgn0003888 Hmt4-20 prd scny bi MFS10 tou snoRNA:Me28S-U1848 salm asRNA:CR45132 Acsl CG6765 Tsp74F Nt5c eyg Dll Rbbp5 psq lncRNA:CR30055 lncRNA:CR44531 snoRNA:Me28S-C3227a tara
E(spl)m4-BFM pdm2 tmod asRNA:CR45396 fz larp CG34228 Dfd RnpS1 CG11498 CG3919 CG15771 lncRNA:CR43724 Npc2a CG7778 lncRNA:CR42719 lncRNA:CR44933 Nedd4 Dsp1 HDAC1 smid so chic tey lncRNA:CR45610
bru2 CG32264 Imp lncRNA:CR45438 D Dek lncRNA:CR45480 Gsc CLIP-190 FBgn0284250 Rox8 spz B-H1 hwt CG30496 Hsp27 Dys ASPP lncRNA:CR43859 phu apt CG31808 CG4020 CG45218 cad
mri mt:tRNA:Cys-GCA caup Calr Doc3 eff asRNA:CR42871 jvl Oli lncRNA:CR44034 numb BtbVII RpS19a moody hbn CG15211 cib asRNA:CR44996 loco slp1 CG3719 CG11151 hh Oatp58Dc Sesn
twi Moe E(spl)mbeta-HLH pnt Rtnl1 Trf4-1 MESR4 TTLL4B CR43158 Cpsf160 fkh CG12402 skd tRNA:Pro-CGG-2-3 CR45716 Ald1 lncRNA:CR43314 Traf4 eIF4G2 Slu7 CG12862 ed Polr1D BNIP3 RhoGAPp190
lncRNA:CR32658 dan Nup214 scyl spi RapGAP1 H15 lncRNA:CR44016 Dredd Corp CG11109 lncRNA:CR44078 AP-1gamma Synj kn lncRNA:CR44809 lncRNA:CR45354 mirr MEP-1 CG11629 lncRNA:CR46336 Usp5 Cp110 CG31688 Sp1
Lam Vsx1 Hph HDAC6 brk Men lncRNA:CR44697 ap asRNA:CR45874 FBgn0025683 corto CG6044 CG31650 CG15107 lncRNA:Hsromega CG33155 HPS4 CG4949 CG14478 HmgZ snoRNA:Dek-a Rack1 CG31140 Moca-cyp Usp2
mRpL53 Cypl
